positive regulation of phosphatase activity
Homo sapiens, Gene Ontology annotations

Any process that increases the rate or frequency of phosphatase activity. Phosphatases catalyze the hydrolysis of phosphoric monoesters, releasing inorganic phosphate.

Identifier: GO:0010922
Parent terms: is a regulation of phosphatase activity; is a positive regulation of dephosphorylation; is a positive regulation of hydrolase activity
Aspect: biological process
Evidence codes: IDA direct assay

Genes annotated directly (3):
- BMP2 (bone morphogenetic protein 2): acts upstream of or within, IDA PMID:9213002
- CHP2 (calcineurin like EF-hand protein 2): involved in, IDA PMID:18815128
- MTMR9 (myotubularin related protein 9): involved in, IDA (has input MTMR6; has input MTMR8) PMID:22647598
